proton-transporting ATP synthase complex assembly (GO:0043461)
Homo sapiens, miEAA, GO Annotations indirect mature

microRNAs (1):
hsa-miR-320a-3p
